protein catabolic process
Candida dubliniensis CD36, Gene Ontology annotations

The chemical reactions and pathways resulting in the breakdown of a protein by the destruction of the native, active configuration, with or without the hydrolysis of peptide bonds.

Identifier: GO:0030163
Synonyms: cellular protein breakdown; cellular protein catabolic process; cellular protein catabolism; cellular protein degradation; protein breakdown; protein catabolism
Parent terms: is a macromolecule catabolic process; is a protein metabolic process
Child terms with annotated genes: protein quality control for misfolded or incompletely synthesized proteins (4); glycoprotein catabolic process (1); proteasomal protein catabolic process (19); modification-dependent protein catabolic process (41)
Aspect: biological process
Evidence codes: IEA electronic annotation

Genes annotated directly: acts upstream of or within, IEA (17):
PRE3 PRE9 SCL1 CD36_85340 PRE8 PRE5 SKP1 PUP2 PRE2 PIM1 PUP3 PRE1 PRE10 CD36_42350 PUP1 PRE6 CD36_52050

Further genes annotated to more specific terms (36):
SNF7, CD36_31360, YDJ1, CD36_23110, CDH1, VPS28, MNS1, CD36_17640, CD36_60090, RTT101, CD36_28630, CD36_05970, CD36_86780, VPS36, CD36_65200, RAD6, CD36_34910, CD36_54200, CD36_42830, VPS20, CD36_84840, CDC4, VPS4, CD36_64540, YUH2,
UBP6, VPS24, VPS2, NPL4, CD36_62490, VPS22, RPN1, VPS27, UBC4, HSE1, CDC48
